Organism: Schizosaccharomyces pombe
Source: Gene Ontology annotations
Aspect: molecular function
Evidence codes: IBA biological aspect of ancestor; IEA electronic annotation; IMP mutant phenotype

Genes annotated directly (1):
- nat10: enables, IMP (has input SPOM_SPRRNA.43) PMID:25402480; IMP (has input SPOM_SPRRNA.44) PMID:25402480; IMP (has input SPOM_SPRRNA.46) PMID:25402480; IMP (has input SO:0000407) PMID:25402480; 2 more

GO term: 18S rRNA cytidine N-acetyltransferase activity
Catalysis of the reaction: a cytidine in 18S rRNA + acetyl-CoA + ATP + H2O = an N(4)-acetylcytidine in 18S rRNA + ADP + phosphate + CoA + H+.
Identifier: GO:1990883
Parent terms: is a N-acetyltransferase activity; is a catalytic activity, acting on a rRNA
